Compound: (S)-MCOPPB
Species: Homo sapiens
Database: Probes & Drugs

Targets (4):
- OPRD1 (opioid receptor delta 1): cellular pActivity 6.54
- OPRK1 (opioid receptor kappa 1): cellular pActivity 8.06
- OPRL1 (opioid related nociceptin receptor 1): cellular pActivity 9.3
- OPRM1 (opioid receptor mu 1): cellular pActivity 8.44
